Golgi Cisternae Pericentriolar Stack Reorganization
Rattus norvegicus, Reactome, Enrichment Map gene sets

Identifier: R-RNO-162658.1
Note: members projected from human orthologs

Genes (10):
Plk1 Gorasp1 Rab1a Gorasp2 Blzf1 Mapk3 Rab1b Rab2a Golga2 Mapk1
